GO0030534 adult behavior
Mus musculus, miEAA, miRWalk GO mature

microRNAs (15):
mmu-let-7b-5p, mmu-miR-136-5p, mmu-miR-149-5p, mmu-miR-15a-5p, mmu-miR-181a-5p, mmu-miR-223-3p, mmu-miR-24-3p, mmu-miR-301b-3p, mmu-miR-324-3p, mmu-miR-34b-5p, mmu-miR-362-5p, mmu-miR-449a-5p, mmu-miR-758-3p, mmu-miR-7b-5p, mmu-miR-9-5p
